Organism: Homo sapiens
Source: miEAA, NPInter mature

microRNAs (9):
- hsa-miR-1296-5p
- hsa-miR-185-3p
- hsa-miR-200c-3p
- hsa-miR-3136-5p
- hsa-miR-3144-3p
- hsa-miR-337-3p
- hsa-miR-4251
- hsa-miR-625-3p
- hsa-miR-943

microRNA set: CCDC69
